Organism: Homo sapiens
Source: Enrichr library Elsevier Pathway Collection
Set type: genes taking part in a curated pathway
Resource: http://www.transgene.ru/disease-pathways/

Genes (67):
GNA11, MAP2K6, TGFBR1, VEGFA, TRAF2, MAP3K11, TRADD, PTK2B, MAPK14, IL6R, EDNRA, AGT, PDGFA, RAF1, MAPK1, MAP3K14, PDGFB, AGTR1, MAP2K3, KDR, SHC1, PDGFRA, JUN, MAPK3, JAK2,
IL6ST, SOS1, GNAQ, MAPK10, GRB2, PDGFRB, MAP2K7, IGF1, STAT3, HRAS, TGFB1, TNFRSF1A, ACTA2, MMP3, IGF1R, JAK1, TIMP2, SRC, TGFBR2, PDGFC, FOS, MAP2K1, MAP2K2, TNF, MMP1,
EDNRB, MMP9, CCL2, MAP3K1, MAPK9, MAPK8, SMAD3, NFKBIA, MAP2K4, CDC42, SMAD2, STAT1, MMP2, IL6, EDN1, TIMP1, VAV2

Set: Skin Fibrosis
